Organism: Xenopus laevis
Source: Gene Ontology annotations
Aspect: molecular function
Evidence codes: IEA electronic annotation

Genes annotated directly (2):
- chit1.S (chitinase 1 (chitotriosidase) S homeolog): enables, IEA
- XB5763442.S (provisional ortholog of chitinase acidic S homeolog): enables, IEA

GO term: endochitinase activity
Catalysis of the hydrolysis of nonterminal (1->4)-beta linkages of N-acetyl-D-glucosamine (GlcNAc) polymers of chitin and chitodextrins. Typically, endochitinases cleave randomly within the chitin chain.
Identifier: GO:0008843
Synonyms: 1,4-beta-poly-N-acetylglucosaminidase; chitinase; chitodextrinase; poly-beta-glucosaminidase
Parent terms: is a chitinase activity
